# MP:0004841 abnormal small intestine crypts of Lieberkuhn morphology

Organism: Mus musculus
Source: Enrichr library MGI Mammalian Phenotype 2017
Set type: genes associated with a phenotype

Genes (11):
- Ap1m2 (adaptor protein complex AP-1, mu 2 subunit)
- B4galt1 (UDP-Gal:betaGlcNAc beta 1,4- galactosyltransferase, polypeptide 1)
- Bcl2 (B cell leukemia/lymphoma 2)
- Ca9 (carbonic anhydrase 9)
- Cftr (CF transmembrane conductance regulator)
- Cldn15 (claudin 15)
- Foxl1 (forkhead box L1)
- Mcm2 (minichromosome maintenance complex component 2)
- Myc (Myc proto-oncogene, bHLH transcription factor)
- Ptgs1 (prostaglandin-endoperoxide synthase 1)
- Stx2 (syntaxin 2)
